Organism: Homo sapiens
Source: miEAA, GO Annotations indirect mature

microRNAs (81):
hsa-miR-122-5p, hsa-miR-1225-3p, hsa-miR-1228-3p, hsa-miR-1233-3p, hsa-miR-1289, hsa-miR-129-5p, hsa-miR-1296-3p, hsa-miR-136-3p, hsa-miR-143-3p, hsa-miR-150-5p, hsa-miR-1827, hsa-miR-185-3p, hsa-miR-186-3p, hsa-miR-1910-3p, hsa-miR-192-5p, hsa-miR-1976, hsa-miR-210-3p, hsa-miR-214-3p, hsa-miR-2467-3p, hsa-miR-296-3p, hsa-miR-3124-3p, hsa-miR-3151-5p, hsa-miR-3198, hsa-miR-335-5p, hsa-miR-3619-5p,
hsa-miR-3685, hsa-miR-377-5p, hsa-miR-384, hsa-miR-4257, hsa-miR-4279, hsa-miR-4283, hsa-miR-4294, hsa-miR-4299, hsa-miR-4309, hsa-miR-4421, hsa-miR-4471, hsa-miR-4489, hsa-miR-4530, hsa-miR-4534, hsa-miR-4537, hsa-miR-455-3p, hsa-miR-4632-3p, hsa-miR-4640-3p, hsa-miR-4708-3p, hsa-miR-4708-5p, hsa-miR-4710, hsa-miR-4722-3p, hsa-miR-4746-3p, hsa-miR-4755-3p, hsa-miR-4770,
hsa-miR-4795-5p, hsa-miR-5571-3p, hsa-miR-5585-3p, hsa-miR-5699-3p, hsa-miR-582-3p, hsa-miR-6086, hsa-miR-6088, hsa-miR-6499-3p, hsa-miR-6511a-5p, hsa-miR-6514-5p, hsa-miR-6516-5p, hsa-miR-657, hsa-miR-6727-3p, hsa-miR-6747-3p, hsa-miR-6748-3p, hsa-miR-6752-3p, hsa-miR-6778-3p, hsa-miR-6785-3p, hsa-miR-6801-3p, hsa-miR-6810-3p, hsa-miR-6817-3p, hsa-miR-6846-3p, hsa-miR-6873-3p, hsa-miR-6895-3p, hsa-miR-7110-3p,
hsa-miR-761, hsa-miR-7855-5p, hsa-miR-7975, hsa-miR-8055, hsa-miR-8059, hsa-miR-8082

microRNA set: voltage-gated sodium channel activity involved in cardiac muscle cell action potential (GO:0086006)
